Organism: Homo sapiens
Source: ChEA3 tissue library, hematopoietic
Content: genes co-expressed with the factor in samples of this tissue

Co-expressed genes (300):
DPRXP4, RP11-665E10.5, RPL31P56, GYG1P3, RPS15AP27, GYG1P1, ALG1L9P, FKBP14, RP11-552E4.5, RP3-481A17.1, PDE4C, SLC33A1, RP11-644F5.15, FER1L4, ZBTB8B, GS1-309P15.4, RPL7L1P12, DNAJC5G, WFIKKN1, SLC47A1, CFAP74, PLAAT5, VDAC1P5, SFT2D3, MOGAT3,
C8orf89, FAAP24, ZNF268, DFFB, FBXO48, NPFFR1, PSPN, GGT6, TNFRSF25, C3orf70, TMEM105, SLC28A2, AC016712.1, CA5A, TMEM134, SMYD4, TTYH1, CTDSPL2, CORIN, HAMP, SDHDP2, MICA, KSR2, SENP2, SYDE2,
TFAP4, RPL8P2, SLC36A2, PLPP2, GHR, RPLP0P2, ADAMTS7P4, CTD-2313J17.3, PCDHB1, SLC25A34, ZNF382, SYP, RP11-889L3.1, KIAA0040, HAP1, LYPD5, CTC-534B23.1, CYP3A43, FUT2, XKR4, ADGRF1, CHST6, RP11-404P21.9, DMWD, AC073135.7,
SEPTIN14P13, SEPTIN14P3, SEPT14P9, ADAM29, INPP5B, MED1, TBXA2R, BCAS4, POLN, SSTR2, RP11-484L7.1, DNM1P46, CYP2B7P, TSPAN10, ETV7, TSPY14P, NPHP1, RDH13, DNAH2, SEC14L6, TLCD2, PCDHB16, MIA-RAB4B, RAB36, RP11-424E7.6,
AC009967.3, AJ239318.1, RP11-275O4.4, AC004866.3, DUX4L21, SLC52A1, RP11-747H12.1, RP1-53C18.3, RP11-1042B17.4, RP11-552J9.6, DZANK1, FCSK, AC110926.4, AC074375.1, ATCAY, RP11-178H8.3, ACSS3, DRAXIN, NPVF, AC007312.3, SSTR5, AC009477.7, GAREM1, SLC7A15P, FBXL8,
ZC3H6, AC002075.3, RP11-289K10.1, ZNF726, RAB11FIP4, MARVELD3, RP11-490P13.2, TMPRSS7, DENND2A, SSU72P1, MYO15A, RP11-360D2.1, HSPB1P2, AC008810.1, AL135745.1, IFNA17, TCF23, ST3GAL1P1, RNF207, ZNF90, RP1-144F13.4, OR8F1P, RP11-521A24.1, DNAAF1, RNF11P2,
MAST1, LRRC74B, OR4C49P, FUT2BP, ATP6V1G3, SPANXN2, LRTOMT, WNK4, FFAR2, FFAR1, ZFP14, MYH7B, RP11-648O15.1, NPTXR, DNMT3L, PNLIPP1, GLB1L3, FADS6, Z97634.3, MLPH, SH3GL1P2, PLA2G4C, LPP, LEP, LA16C-349E11.1,
MAP1LC3B2, HNRNPH1, MEFV, VSTM4, GUSBP3, ETNPPL, GIN1, CLNK, GRIA3, CCR4, ZIM3, MKLN1, SAMD5, AP1S2P1, CFAP251, USP9YP23, RP11-1O7.1, RP11-624L12.1, SCN3B, DNAL1, AKR1D1, AP4S1, OR5M1, GJA10, MAPK13,
RPL21P119, DAP3P2, MARK2P6, RP11-15J23.1, C10orf67, NUGGC, PRKN, YWHAQP5, RBFOX3, RP11-34H11.6, RP11-457P14.6, RIOK1, RP11-229P13.2, RP11-169L17.3, GYG2P1, FLG2, PYGM, RP11-809N15.3, ZNF483, AFMID, PDP2, GSTT1, CTRC, AC073065.3, DACT3,
NCCRP1, COLEC12, TIMM9P1, AARD, RP11-2I17.1, FABP5P1, RBM22P2, PPP5D1P, SGSM1, RP11-3K16.1, RPL3P2, MCMDC2, DDHD1, AC092570.3, CDH13, CYCSP22, ZNF493, RERG, ZNF714, TNFSF4, RPS3AP5, SNRPCP11, SCML4, KRTAP12-3, RP11-586D19.1,
TSLIG3C, TAF1L, RP11-98P2.1, BMPR1A, PRSS27, ZNF713, GINS4, STRC, CAMK2B, MTND2P24, FAM166AP7, PHLDB3, ZNF843, LUZP2, RP11-348M3.6, CSF2RA, SV2C, RPL7P22, HNRNPFP1, HMGB1P39, TACC2, ALDH1L1, RP1-274L7.4, TRABD2A, GRIK4,
CYP4F8, ZC3H12D, TRPV3, RP11-16F15.2, RP11-667K14.8, RP11-501C14.9, IQANK1, RP11-375N9.2, PLXNA3, RPS16P5, RPL23AP65, MGAT4C, AC013470.8, HRH4, KB-1980E6.2, SULT2A1, ZNF583, BEND2, DMC1, RIMS2, SH2D3A, UGT8, RP11-680E19.1, FER1L5, SYNRG

Transcription factor: SP140L (SP140 like nuclear body protein)
